Organism: Homo sapiens
Source: Harmonizome dataset HMDB Metabolites of Enzymes
Set type: metabolite
Association: protein-metabolite associations by manual literature curation
Measurement: association by literature curation

Genes (26):
- LPL (lipoprotein lipase)
- PLIN4 (perilipin 4)
- MOGAT2 (monoacylglycerol O-acyltransferase 2)
- P4HB (prolyl 4-hydroxylase subunit beta)
- DGAT1 (diacylglycerol O-acyltransferase 1)
- APOC2 (apolipoprotein C2)
- PNLIPRP1 (pancreatic lipase related protein 1)
- CES1 (carboxylesterase 1)
- DGAT2 (diacylglycerol O-acyltransferase 2)
- CEL (carboxyl ester lipase)
- LIPG (lipase G, endothelial type)
- PNLIP (pancreatic lipase)
- PNPLA2 (patatin like domain 2, triacylglycerol lipase)
- PNPLA4 (patatin like domain 4, phospholipase and triacylglycerol lipase)
- LIPF (lipase F, gastric type)
- LIPC (lipase C, hepatic type)
- LIPE (lipase E, hormone sensitive type)
- PNLIPRP3 (pancreatic lipase related protein 3)
- MOGAT3 (monoacylglycerol O-acyltransferase 3)
- PLB1 (phospholipase B1)
- MOGAT1 (monoacylglycerol O-acyltransferase 1)
- PNLIPRP2 (pancreatic lipase related protein 2 (gene/pseudogene))
- MTTP (microsomal triglyceride transfer protein)
- PNPLA3 (patatin like domain 3, 1-acylglycerol-3-phosphate O-acyltransferase)
- GPAT3 (glycerol-3-phosphate acyltransferase 3)
- MGLL (monoglyceride lipase)

Set: TG(20:4(5Z,8Z,11Z,14Z)/18:2(9Z,12Z)/22:5(7Z,10Z,13Z,16Z,19Z))[iso6]
Link: http://www.hmdb.ca/metabolites/HMDB10529
